Organism: Homo sapiens
Source: Harmonizome dataset Sanger Dependency Map Cancer Cell Line Proteomics
Set type: cell line
Association: gene-cell line associations by differential expression of genes across cell lines
Measurement: protein expression by mass spectrometry

Higher abundance (99):
- ACADSB (acyl-CoA dehydrogenase short/branched chain)
- ACOT13 (acyl-CoA thioesterase 13)
- ACTR1A (actin related protein 1A)
- ADGRL2 (adhesion G protein-coupled receptor L2)
- ADNP (activity dependent neuroprotector homeobox)
- ALDH7A1 (aldehyde dehydrogenase 7 family member A1)
- APOO (apolipoprotein O)
- ARL3 (ARF like GTPase 3)
- ASH2L (ASH2 like, histone lysine methyltransferase complex subunit)
- ATAD3B (ATPase family AAA domain containing 3B)
- BAG4 (BAG cochaperone 4)
- BCCIP (BRCA2 and CDKN1A interacting protein)
- CAMK2G (calcium/calmodulin dependent protein kinase II gamma)
- CBX8 (chromobox 8)
- CFL2 (cofilin 2)
- CHMP2B (charged multivesicular body protein 2B)
- CPT1A (carnitine palmitoyltransferase 1A)
- CSE1L (chromosome segregation 1 like)
- CSNK2B (casein kinase 2 beta)
- CTTN (cortactin)
- CUL2 (cullin 2)
- DDAH2 (DDAH family member 2, ADMA-independent)
- DDX17 (DEAD-box helicase 17)
- DDX39B (DExD-box helicase 39B)
- DEK (DEK proto-oncogene)
- DNAJC5 (DnaJ heat shock protein family (Hsp40) member C5)
- ERH (ERH mRNA splicing and mitosis factor)
- FABP5P11 (fatty acid binding protein 5 pseudogene 11)
- FADD (Fas associated via death domain)
- FSTL1 (follistatin like 1)
- FXR2 (FMR1 autosomal homolog 2)
- GJA1 (gap junction protein alpha 1)
- GPX1 (glutathione peroxidase 1)
- HAGH (hydroxyacylglutathione hydrolase)
- HNRNPA0 (heterogeneous nuclear ribonucleoprotein A0)
- HNRNPA2B1 (heterogeneous nuclear ribonucleoprotein A2/B1)
- HNRNPH2 (heterogeneous nuclear ribonucleoprotein H2)
- HNRNPH3 (heterogeneous nuclear ribonucleoprotein H3)
- HNRNPR (heterogeneous nuclear ribonucleoprotein R)
- IGF2BP3 (insulin like growth factor 2 mRNA binding protein 3)
- IGHMBP2 (immunoglobulin mu DNA binding protein 2)
- KDM1B (lysine demethylase 1B)
- KPNA6 (karyopherin subunit alpha 6)
- LOC100507393 (putative uncharacterized protein FLJ44672-like)
- LRRC40 (leucine rich repeat containing 40)
- LSM1 (LSM1 homolog, mRNA degradation associated)
- NDUFV1 (NADH:ubiquinone oxidoreductase core subunit V1)
- NFU1 (NFU1 iron-sulfur cluster scaffold)
- NIT1 (nitrilase 1)
- NME3 (NME/NM23 nucleoside diphosphate kinase 3)
- NPM3 (nucleophosmin/nucleoplasmin 3)
- NUDT3 (nudix hydrolase 3)
- OSBPL8 (oxysterol binding protein like 8)
- OXLD1 (oxidoreductase like domain containing 1)
- PAX6 (paired box 6)
- PDHA1 (pyruvate dehydrogenase E1 subunit alpha 1)
- PDHB (pyruvate dehydrogenase E1 subunit beta)
- PEX19 (peroxisomal biogenesis factor 19)
- PLD3 (phospholipase D family member 3)
- PNISR (PNN interacting serine and arginine rich protein)
- POLB (DNA polymerase beta)
- PPFIA1 (PPFI scaffold protein A1)
- PPIL1 (peptidylprolyl isomerase like 1)
- PPP2R5D (protein phosphatase 2 regulatory subunit B'delta)
- PPP6R2 (protein phosphatase 6 regulatory subunit 2)
- PPP6R3 (protein phosphatase 6 regulatory subunit 3)
- PTBP2 (polypyrimidine tract binding protein 2)
- PTRHD1 (peptidyl-tRNA hydrolase domain containing 1)
- RAB8A (RAB8A, member RAS oncogene family)
- RBM4 (RNA binding motif protein 4)
- RBM8A (RNA binding motif protein 8A)
- SARS2 (seryl-tRNA synthetase 2, mitochondrial)
- SCYL2 (SCY1 like pseudokinase 2)
- SF3B2 (splicing factor 3b subunit 2)
- SF3B4 (splicing factor 3b subunit 4)
- SF3B6 (splicing factor 3b subunit 6)
- SNX27 (sorting nexin 27)
- SNX6 (sorting nexin 6)
- SRSF1 (serine and arginine rich splicing factor 1)
- SRSF5 (serine and arginine rich splicing factor 5)
- SRSF9 (serine and arginine rich splicing factor 9)
- STAMBPL1 (STAM binding protein like 1)
- STAU1 (staufen double-stranded RNA binding protein 1)
- STX12 (syntaxin 12)
- SUGP2 (SURP and G-patch domain containing 2)
- SUPV3L1 (Suv3 like RNA helicase)
- TATDN1 (TatD DNase domain containing 1)
- TENM3 (teneurin transmembrane protein 3)
- TFCP2 (transcription factor CP2)
- THRAP3 (thyroid hormone receptor associated protein 3)
- TIAL1 (TIA1 cytotoxic granule associated RNA binding protein like 1)
- TP53BP1 (tumor protein p53 binding protein 1)
- TRA2A (transformer 2 alpha homolog)
- TUBGCP6 (tubulin gamma complex component 6)
- U2AF2 (U2 small nuclear RNA auxiliary factor 2)
- UBE2V1 (ubiquitin conjugating enzyme E2 V1)
- UQCRFS1 (ubiquinol-cytochrome c reductase, Rieske iron-sulfur polypeptide 1)
- VARS2 (valyl-tRNA synthetase 2, mitochondrial)
- VDAC3 (voltage dependent anion channel 3)

Lower abundance (98):
- ABCD1 (ATP binding cassette subfamily D member 1)
- ACAD11 (acyl-CoA dehydrogenase family member 11)
- ACADM (acyl-CoA dehydrogenase medium chain)
- ACE (angiotensin I converting enzyme)
- AGO2 (argonaute RISC catalytic component 2)
- AGPS (alkylglycerone phosphate synthase)
- AK4 (adenylate kinase 4)
- ARFGEF1 (ARF guanine nucleotide exchange factor 1)
- ARFIP2 (ARF interacting protein 2)
- ARHGAP4 (Rho GTPase activating protein 4)
- ARL14EP (ARF like GTPase 14 effector protein)
- ARPC1B (actin related protein 2/3 complex subunit 1B)
- ATP2A1 (ATPase sarcoplasmic/endoplasmic reticulum Ca2+ transporting 1)
- AVEN (apoptosis and caspase activation inhibitor)
- BNIP3L (BCL2 interacting protein 3 like)
- CD79B (CD79b molecule)
- CDC50A (cell division cycle 50 P4-ATPase accessory subunit A)
- COG7 (component of oligomeric golgi complex 7)
- COX6A1 (cytochrome c oxidase subunit 6A1)
- CYP4F22 (cytochrome P450 family 4 subfamily F member 22)
- DDX43 (DEAD-box helicase 43)
- ELAC2 (elaC ribonuclease Z 2)
- ELMOD2 (ELMO domain containing 2)
- ELOVL1 (ELOVL fatty acid elongase 1)
- EPN2 (epsin 2)
- EXOC8 (exocyst complex component 8)
- FUNDC2 (FUN14 domain containing 2)
- GCC1 (GRIP and coiled-coil domain containing 1)
- GOLGA3 (golgin A3)
- GSE1 (Gse1 coiled-coil protein)
- GSTM4 (glutathione S-transferase mu 4)
- GYS2 (glycogen synthase 2)
- HDDC3 (HD domain containing 3)
- HEATR5B (HEAT repeat containing 5B)
- IFT122 (intraflagellar transport 122)
- ING1 (inhibitor of growth family member 1)
- INTS9 (integrator complex subunit 9)
- ITGA3 (integrin subunit alpha 3)
- KIAA1217 (KIAA1217)
- LGALS3BP (galectin 3 binding protein)
- LGALS4 (galectin 4)
- LLGL2 (LLGL scribble cell polarity complex component 2)
- LMTK2 (lemur tail kinase 2)
- MARS2 (methionyl-tRNA synthetase 2, mitochondrial)
- MAZ (MYC associated zinc finger protein)
- MBNL1 (muscleblind like splicing regulator 1)
- MED9 (mediator complex subunit 9)
- METTL14 (methyltransferase 14, N6-adenosine-methyltransferase non-catalytic subunit)
- MPDZ (multiple PDZ domain crumbs cell polarity complex component)
- MPZL1 (myelin protein zero like 1)
- MRPL51 (mitochondrial ribosomal protein L51)
- MTHFD1L (methylenetetrahydrofolate dehydrogenase (NADP+ dependent) 1 like)
- MTHFR (methylenetetrahydrofolate reductase)
- MXRA7 (matrix remodeling associated 7)
- NDRG2 (NDRG family member 2)
- ORC6 (origin recognition complex subunit 6)
- PAWR (pro-apoptotic WT1 regulator)
- PCDHGB7 (protocadherin gamma subfamily B, 7)
- PDLIM1 (PDZ and LIM domain 1)
- PLEKHF1 (pleckstrin homology and FYVE domain containing 1)
- PLS1 (plastin 1)
- PM20D2 (peptidase M20 domain containing 2)
- POLR3K (RNA polymerase III subunit K)
- POLRMT (RNA polymerase mitochondrial)
- PTGFRN (prostaglandin F2 receptor inhibitor)
- RAB27A (RAB27A, member RAS oncogene family)
- RAB4B (RAB4B, member RAS oncogene family)
- RAC3 (Rac family small GTPase 3)
- RAD18 (RAD18 E3 ubiquitin protein ligase)
- RBM7 (RNA binding motif protein 7)
- RETSAT (retinol saturase)
- RPS4Y1 (ribosomal protein S4 Y-linked 1)
- RREB1 (ras responsive element binding protein 1)
- RSPRY1 (ring finger and SPRY domain containing 1)
- S100A10 (S100 calcium binding protein A10)
- SCAF1 (SR-related CTD associated factor 1)
- SCLY (selenocysteine lyase)
- SIRT6 (sirtuin 6)
- SLC16A2 (solute carrier family 16 member 2)
- SLC44A1 (solute carrier family 44 member 1)
- SNAPC4 (small nuclear RNA activating complex polypeptide 4)
- SP1 (Sp1 transcription factor)
- SPTY2D1 (SPT2 chromatin protein domain containing 1)
- SSX8P (SSX family member 8, pseudogene)
- STK10 (serine/threonine kinase 10)
- STK39 (serine/threonine kinase 39)
- SUPT20HL1 (SUPT20H like 1)
- TARBP2 (TARBP2 subunit of RISC loading complex)
- TCAF1 (TRPM8 channel associated factor 1)
- TRBV7-6 (T cell receptor beta variable 7-6)
- TRMT1 (tRNA methyltransferase 1)
- TUBGCP4 (tubulin gamma complex component 4)
- UFSP2 (UFM1 specific peptidase 2)
- UQCC1 (ubiquinol-cytochrome c reductase complex assembly factor 1)
- USP32 (ubiquitin specific peptidase 32)
- USP36 (ubiquitin specific peptidase 36)
- VIS1 (viral integration site 1)
- ZDHHC5 (zDHHC palmitoyltransferase 5)

Gene set: DMS-114
cell line derived from Small Cell Lung Carcinoma Tumour (Cell Model Passports, SIDM00865)
Link: https://cellmodelpassports.sanger.ac.uk/passports/SIDM00865
